# immature B cell differentiation

Organism: Canis lupus familiaris
Source: Gene Ontology annotations
Aspect: biological process
Evidence codes: IEA electronic annotation; ISS sequence or structural similarity

The process in which a precursor cell type acquires the specialized features of an immature B cell.

Genes annotated directly (3):
- IRF2BP2 (interferon regulatory factor 2 binding protein 2): involved in, IEA
- KIT (KIT proto-oncogene, receptor tyrosine kinase): involved in, ISS; IEA
- SPI1 (Spi-1 proto-oncogene): involved in, IEA

Further genes annotated to more specific terms (6):
RAG1, ATM, RAG2, ATP11C, LRRC8A, TRAF3IP2

Identifier: GO:0002327
Synonyms: immature B lymphocyte differentiation; immature B-cell differentiation; immature B-lymphocyte differentiation
Parent terms: is a B cell differentiation
Child terms with annotated genes: pre-B cell differentiation (5); transitional stage B cell differentiation (1)
